GO term: inorganic cation import across plasma membrane
Species: Escherichia coli K-12
Database: Gene Ontology annotations
Description: The directed movement of inorganic cations from outside of a cell, across the plasma membrane and into the cytosol.
Identifier: GO:0098659
Synonyms: inorganic cation import into cell
Parent terms: is a inorganic ion import across plasma membrane
Child terms with annotated genes: zinc ion import across plasma membrane (5); copper ion import across plasma membrane (1); iron ion import across plasma membrane (11); nickel cation import across plasma membrane (5); sodium ion import across plasma membrane (1); manganese import into cell (1); potassium ion import across plasma membrane (1)
Aspect: biological process
Evidence codes: IMP mutant phenotype

Genes annotated directly (1):
- ydcZ (putative transport protein YdcZ): involved in, IMP PMID:31438868

Further genes annotated to more specific terms (24):
znuA, nikB, fhuD, ccmC, nikE, kup, ccmB, zntB, fhuF, zupT, yebZ, ccmE, ccmD, fhuB, znuB, yjcE, nikA, fhuC, feoB, nikC, znuC, ccmA, nikD, mntH
